Pathway: superpathway of geranylgeranyldiphosphate biosynthesis I (via mevalonate)
Species: Homo sapiens
Database: HumanCyc, ConsensusPathDB

Genes (12):
ACAT1 ACAT2 FDPS GGPS1 HMGCR HMGCS1 HMGCS2 IDI1 IDI2 MVD MVK PMVK
